Mitochondrial DNA-related progressive external ophthalmoplegia
Homo sapiens, Orphanet rare diseases and associated genes

Identifier: ORPHA:663
Parent terms: is a Rare disorder with ptosis; is a Mitochondrial oxidative phosphorylation disorder due to a large-scale single deletion of mitochondrial DNA; is a Neurometabolic disease; is a Mitochondrial myopathy; is a Progressive external ophthalmoplegia

Associated genes (4):
- MT-TS1 (mitochondrially encoded tRNA serine 1 (UCN)): disease-causing germline mutation(s), PMID:23696415
- MT-TL1 (mitochondrially encoded tRNA leucine 1 (UUA/G)): candidate gene tested, (not yet assessed)
- MT-TL2 (mitochondrially encoded tRNA leucine 2 (CUN)): disease-causing germline mutation(s), PMID:23696415
- MT-TN (mitochondrially encoded tRNA asparagine): disease-causing germline mutation(s), PMID:23696415
